cellular response to nutrient
Mus musculus, miEAA, miRPathDB GO Biological process mature

microRNAs (12):
- mmu-miR-135b-5p
- mmu-miR-449a-5p
- mmu-miR-34c-5p
- mmu-miR-532-5p
- mmu-miR-135a-5p
- mmu-miR-449c-5p
- mmu-miR-34a-5p
- mmu-miR-23a-3p
- mmu-miR-511-5p
- mmu-miR-582-5p
- mmu-miR-23b-3p
- mmu-miR-449b
